Relations of Homo sapiens USP33 in curated interaction databases, through Pathway Commons

USP33 interacts with ADRB2 (IntAct/BioGRID) [PMID 19424180, 23166351, 35192681]; AKAP1 (BioGRID) [PMID 34079125]; AKT1 (BioGRID) [PMID 36658650]; APBA2 (IntAct/BioGRID) [PMID 28514442, 33961781]; ARR3 (BioGRID) [PMID 36658650]; ARRB1 (BioGRID) [PMID 19363159]; ARRB2 (BioGRID) [PMID 19363159, 19424180, 24377933, 27835898]; ASIC5 (BioGRID) [PMID 33961781]; ATG9A (BioGRID) [PMID 34369648]; ATP2A1 (BioGRID) [PMID 34079125]; AURKA (BioGRID) [PMID 33669244]; BCAP31 (BioGRID) [PMID 34079125]; BECN1 (BioGRID) [PMID 24056301]; BTRC (BioGRID) [PMID 28506875]; C3orf52 (BioGRID) [PMID 33961781]; CCP110 (BioGRID) [PMID 23486064]; CFTR (IntAct) [PMID 36012204]; CGRRF1 (IntAct/BioGRID) [PMID 26186194, 28514442, 33961781]; CHRM5 (IntAct/BioGRID) [PMID 28298427]; CKAP4 (BioGRID) [PMID 34079125]; CRAMP1 (BioGRID) [PMID 33961781]; CT55 (BioGRID) [PMID 33961781]; CTAG2 (BioGRID) [PMID 33961781]; CTNNB1 (BioGRID) [PMID 30323974]; CUL3 (BioGRID) [PMID 35563538].
USP33 interacts with DDX56 (IntAct/BioGRID) [PMID 16169070]; DERL1 (BioGRID) [PMID 34079125]; DIO2 (BioGRID) [PMID 12865408, 17452445, 24196352]; DISC1 (IntAct) [PMID 31413325]; DNAJC1 (BioGRID) [PMID 33957083]; DRD3 (BioGRID) [PMID 36658650]; DSCR9 (IntAct) [PMID 35914814]; DUSP1 (BioGRID) [PMID 31857702]; EBAG9 (BioGRID) [PMID 34079125]; EDEM1 (BioGRID) [PMID 32423001]; EGFR (IntAct/BioGRID) [PMID 27956147]; EIF6 (BioGRID) [PMID 16169070]; ELAVL1 (BioGRID) [PMID 19322201]; ELOB (BioGRID) [PMID 19706539]; ELOC (BioGRID) [PMID 11739384, 19706539]; ELOVL5 (BioGRID) [PMID 34079125]; EMD (BioGRID) [PMID 34079125]; EPAS1 (BioGRID) [PMID 35191554]; EXOC2 (BioGRID) [PMID 24056301]; GABRG2 (BioGRID) [PMID 33961781]; GCGR (BioGRID) [PMID 32967969]; GJD3 (BioGRID) [PMID 34079125]; GNAI3 (BioGRID) [PMID 26186194]; GPR17 (BioGRID) [PMID 33961781]; GRIN2A (BioGRID) [PMID 33961781].
USP33 interacts with HERC2 (BioGRID) [PMID 31427565]; HRAS (IntAct) [PMID 30194290]; HSD17B11 (BioGRID) [PMID 34079125]; HSD3B7 (BioGRID) [PMID 34079125]; IFIT5 (IntAct/BioGRID) [PMID 19615732]; IL17RA (BioGRID) [PMID 33961781]; IL32 (BioGRID) [PMID 33961781]; ITGB3BP (IntAct) [PMID 16169070]; KCNA2 (BioGRID) [PMID 33961781]; KRAS (IntAct/BioGRID) [PMID 30194290]; KRR1 (IntAct/BioGRID) [PMID 19615732]; KRT27 (BioGRID) [PMID 33961781]; LDLRAD4 (BioGRID) [PMID 26186194]; LMNA (BioGRID) [PMID 34079125]; LPCAT4 (IntAct/BioGRID) [PMID 28514442, 33961781]; LRRC59 (BioGRID) [PMID 34079125]; LRRN2 (BioGRID) [PMID 33961781]; LRRTM1 (BioGRID) [PMID 33961781]; MCOLN2 (BioGRID) [PMID 33961781]; MPPED1 (BioGRID) [PMID 26186194]; MYC (BioGRID) [PMID 33718387]; NEURL4 (BioGRID) [PMID 23486064]; NRAS (IntAct/BioGRID) [PMID 30194290]; NUP155 (BioGRID) [PMID 34079125]; OBI1 (IntAct) [PMID 31413325].
USP33 interacts with OCIAD1 (BioGRID) [PMID 32877691]; OTULINL (BioGRID) [PMID 31056421]; PCGF6 (IntAct/BioGRID) [PMID 28514442, 33961781]; PRKN (BioGRID) [PMID 31432739]; PRPF38B (IntAct/BioGRID) [PMID 19615732]; PXMP2 (BioGRID) [PMID 34079125]; RAB5A (BioGRID) [PMID 34079125]; RAB7A (BioGRID) [PMID 34432599]; RALA (BioGRID) [PMID 24056301]; RALB (BioGRID) [PMID 24056301]; RHOA (BioGRID) [PMID 31871319]; RHOC (BioGRID) [PMID 31871319]; ROBO1 (IntAct/DIP/BioGRID) [PMID 19684588, 19706539, 29533940, 30896071]; RPN1 (BioGRID) [PMID 34079125]; RPN2 (BioGRID) [PMID 34079125]; RXFP1 (BioGRID) [PMID 33961781]; SAMM50 (BioGRID) [PMID 32877691]; SEC61B (BioGRID) [PMID 32788342, 34079125]; SEC62 (BioGRID) [PMID 34079125]; SELENBP1 (IntAct/BioGRID) [PMID 19118533]; SKP2 (BioGRID) [PMID 33961781]; SLC25A46 (BioGRID) [PMID 32877691]; SNX27 (BioGRID) [PMID 34315543]; SPA17 (BioGRID) [PMID 26186194, 33961781]; SPINT2 (IntAct/BioGRID) [PMID 26186194, 28514442, 33961781].
USP33 interacts with SPSB4 (BioGRID) [PMID 33961781]; SSR1 (BioGRID) [PMID 34079125]; ST7 (BioGRID) [PMID 29395067]; STIM1 (BioGRID) [PMID 34079125]; STN1 (IntAct/BioGRID) [PMID 26186194, 28514442, 33961781]; STX4 (BioGRID) [PMID 34079125]; TGFA (BioGRID) [PMID 33961781]; TKTL2 (IntAct/BioGRID) [PMID 28514442, 33961781]; TLR2 (IntAct/BioGRID) [PMID 28514442, 33961781]; TMEM134 (BioGRID) [PMID 33961781]; TMPO (BioGRID) [PMID 34079125]; TMT1A (BioGRID) [PMID 34079125]; TMX1 (BioGRID) [PMID 33961781]; TPTE2 (BioGRID) [PMID 33961781]; TRAF6 (BioGRID) [PMID 21525354]; TRIM54 (BioGRID) [PMID 22626734]; TRIM63 (BioGRID) [PMID 22626734]; TRPC3 (BioGRID) [PMID 33961781]; UBC (BioGRID) [PMID 24377933, 29576527]; USP15 (BioGRID) [PMID 22626734]; USP20 (BioGRID) [PMID 23486064]; USP21 (BioGRID) [PMID 22626734]; USP28 (BioGRID) [PMID 22626734]; VAPA (IntAct/BioGRID) [PMID 28514442, 33961781]; VAPB (IntAct/BioGRID) [PMID 26186194, 28514442, 33961781].
USP33 interacts with VHL (BIND/BioGRID) [PMID 11739384, 19706539]; VSX2 (IntAct/BioGRID) [PMID 26186194, 28514442, 33961781]; ZDHHC12 (BioGRID) [PMID 33961781]; ZFR (IntAct/BioGRID) [PMID 19615732]; ZNRF4 (IntAct/BioGRID) [PMID 28514442, 33961781].
USP33 is in a complex with ELOB (CORUM) [PMID 11739384]; ELOC (CORUM) [PMID 11739384]; VHL (CORUM) [PMID 11739384].